Organism: Homo sapiens
Source: Gene Ontology annotations
Aspect: cellular component
Evidence codes: EXP inferred from experiment; IBA biological aspect of ancestor; IDA direct assay; IEA electronic annotation; IMP mutant phenotype; ISS sequence or structural similarity; TAS traceable author statement

Genes annotated directly (57):
- ANPEP (alanyl aminopeptidase, membrane): located in, IDA PMID:15308636
- ATP2A1 (ATPase sarcoplasmic/endoplasmic reticulum Ca2+ transporting 1): located in, ISS
- CA4 (carbonic anhydrase 4): located in, IDA PMID:17409381
- CLN8 (CLN8 transmembrane ER and ERGIC protein): located in, IDA PMID:10861296
- CNIH4 (cornichon family member 4): located in, IDA PMID:24405750; IEA
- ECPAS (Ecm29 proteasome adaptor and scaffold): located in, EXP PMID:15496406; IEA
- ERGIC1: located in, IDA PMID:15308636
- ERGIC2 (ERGIC and golgi 2): located in, IDA PMID:15308636
- ERGIC3 (ERGIC and golgi 3): located in, IDA PMID:15308636
- ERP44 (endoplasmic reticulum protein 44): is active in, IBA | located in, IDA PMID:15308636
- FN1 (fibronectin 1): located in, IDA PMID:15308636
- GBF1 (golgi brefeldin A resistant guanine nucleotide exchange factor 1): located in, IDA PMID:12047556; EXP PMID:12808027; IEA
- GJB2 (gap junction protein beta 2): located in, TAS
- GOLGB1 (golgin B1): is active in, IBA | located in, IDA PMID:15308636
- HSPA5 (heat shock protein family A (Hsp70) member 5): located in, IDA PMID:15308636; IEA
- INPP5B (inositol polyphosphate-5-phosphatase B): located in, EXP PMID:17956944; IEA
- IST1 (IST1 factor associated with ESCRT-III): located in, IDA PMID:10942595
- KDELR1 (KDEL endoplasmic reticulum protein retention receptor 1): located in, IDA PMID:15308636
- LMAN1 (lectin, mannose binding 1): is active in, IBA | located in, IDA PMID:15308636; IDA PMID:21525244; IEA
- LMAN2 (lectin, mannose binding 2): is active in, IBA | located in, IDA PMID:15308636; IDA PMID:20477988
- LRPAP1 (LDL receptor related protein associated protein 1): is active in, IBA | located in, IDA PMID:7774585
- MAN1A1 (mannosidase alpha class 1A member 1): located in, IDA PMID:15308636
- MTMR6 (myotubularin related protein 6): located in, EXP PMID:16787938; EXP PMID:19038970; IEA
- MYDGF (myeloid derived growth factor): located in, EXP PMID:17362502; IEA
- NAT8 (N-acetyltransferase 8 (putative)): located in, IDA PMID:24556617
- NAT8B (N-acetyltransferase 8B (putative, gene/pseudogene)): located in, IDA PMID:24556617
- NUCB1 (nucleobindin 1): is active in, IBA | located in, IDA PMID:15308636; IEA
- NUCB2 (nucleobindin 2): is active in, IBA | located in, IDA PMID:15308636; IEA
- P4HB (prolyl 4-hydroxylase subunit beta): located in, IDA PMID:15308636
- PALS1 (protein associated with LIN7 1, MAGUK p55 family member): located in, EXP PMID:20861307; IEA
- PDIA6 (protein disulfide isomerase family A member 6): located in, IDA PMID:15308636
- PROM1 (prominin 1): located in, IDA PMID:24556617; IEA
- PTPN2 (protein tyrosine phosphatase non-receptor type 2): located in, IDA PMID:23006999; IEA
- RAB37 (RAB37, member RAS oncogene family): located in, IDA PMID:15308636
- RAB6B (RAB6B, member RAS oncogene family): located in, EXP PMID:17707369; IEA
- SCYL1 (SCY1 like pseudokinase 1): located in, IDA PMID:18556652; IEA
- SEC22B (SEC22 homolog B, vesicle trafficking protein): located in, IDA PMID:15308636
- SEC23IP (SEC23 interacting protein): located in, TAS PMID:10400679
- SERPINH1 (serpin family H member 1): located in, IDA PMID:15308636
- SLC35H1 (solute carrier family 35 member H1): is active in, IBA | located in, IDA PMID:20837470; IEA
- STX17 (syntaxin 17): located in, IDA PMID:23006999; IEA
- SURF4 (surfeit 4): is active in, IBA | located in, IDA PMID:15308636; IDA PMID:18287528
- TMED1 (transmembrane p24 trafficking protein 1): is active in, IBA | located in, IDA PMID:12237308; IEA
- TMED10 (transmembrane p24 trafficking protein 10): is active in, IBA | located in, IDA PMID:12237308; IDA PMID:32272059; IEA
- TMED2 (transmembrane p24 trafficking protein 2): is active in, IBA | located in, IDA PMID:12237308; IEA
- TMED3 (transmembrane p24 trafficking protein 3): is active in, IBA | located in, IDA PMID:12237308; IEA
- TMED5 (transmembrane p24 trafficking protein 5): is active in, IBA | located in, IDA PMID:15308636; IDA PMID:19948005; IEA
- TMED7 (transmembrane p24 trafficking protein 7): is active in, IBA | located in, IDA PMID:10359607; IDA PMID:12237308; IEA
- TMED9 (transmembrane p24 trafficking protein 9): is active in, IBA | located in, IDA PMID:12237308; IEA
- TRAPPC12 (trafficking protein particle complex subunit 12): colocalizes with, IMP PMID:21525244 | located in, IEA
- TRAPPC2 (trafficking protein particle complex subunit 2): located in, EXP PMID:11031107; IEA
- TRIP11 (thyroid hormone receptor interactor 11): located in, IDA PMID:25473115
- UGGT1 (UDP-glucose glycoprotein glucosyltransferase 1): located in, EXP PMID:10694380; ISS; IEA
- VMA22 (vacuolar ATPase assembly factor VMA22): located in, IDA PMID:26833332; IEA
- WHAMM (WASP homolog associated with actin, golgi membranes and microtubules): located in, EXP PMID:18614018; IEA
- YIF1A (Yip1 interacting factor homolog A, membrane trafficking protein): is active in, IBA | located in, IDA PMID:15308636
- YIF1B (Yip1 interacting factor homolog B, membrane trafficking protein): is active in, IBA | located in, IDA PMID:26077767; IEA

Genes annotated directly: is active in, IBA | located in, IEA (4):
- TMED4 (transmembrane p24 trafficking protein 4)
- LMAN1L (lectin, mannose binding 1 like)
- TMED6 (transmembrane p24 trafficking protein 6)
- MGAT4D (MGAT4 family member D)

Genes annotated directly: located in, IEA (11):
- HMGB1 (high mobility group box 1)
- RER1 (retention in endoplasmic reticulum sorting receptor 1)
- MPPE1 (metallophosphoesterase 1)
- DDHD2 (DDHD domain containing 2)
- SMO (smoothened, frizzled class receptor)
- AZIN2 (antizyme inhibitor 2)
- YIPF7 (Yip1 domain family member 7)
- RAB1B (RAB1B, member RAS oncogene family)
- UGGT2 (UDP-glucose glycoprotein glucosyltransferase 2)
- MCFD2 (multiple coagulation factor deficiency 2, ER cargo receptor complex subunit)
- STK17B (serine/threonine kinase 17b)

Genes annotated directly: located in, ISS; IEA (7):
TMEM203, TRAPPC2B, COPB1, FTCD, RGMB, MYO18A, CHP1

Genes annotated directly: is active in, IBA (5):
COPG1, COPG2, LMAN2L, MGAT4A, MGAT4B

Further genes annotated to more specific terms (56):
- TBC1D20 (TBC1 domain family member 20)
- DCSTAMP (dendrocyte expressed seven transmembrane protein)
- GRIA1 (glutamate ionotropic receptor AMPA type subunit 1)
- COL7A1 (collagen type VII alpha 1 chain)
- ZDHHC9 (zDHHC palmitoyltransferase 9)
- SPPL3 (signal peptide peptidase like 3)
- OSBPL10 (oxysterol binding protein like 10)
- CTSZ (cathepsin Z)
- F5 (coagulation factor V)
- YKT6 (YKT6 vesicular SNARE protein)
- VMP1 (vacuole membrane protein 1)
- RAB43 (RAB43, member RAS oncogene family)
- TAP2 (transporter 2, ATP binding cassette subfamily B member)
- CNIH3 (cornichon family AMPA receptor auxiliary protein 3)
- ATP6AP1 (ATPase H+ transporting accessory protein 1)
- GALNT1 (polypeptide N-acetylgalactosaminyltransferase 1)
- PRRG4 (proline rich and Gla domain 4)
- ZDHHC20 (zDHHC palmitoyltransferase 20)
- BET1 (Bet1 golgi vesicular membrane trafficking protein)
- ROBO1 (roundabout guidance receptor 1)
- AREG (amphiregulin)
- VMA12 (vacuolar ATPase assembly factor VMA12)
- PIEZO1 (piezo type mechanosensitive ion channel component 1 (Er blood group))
- GOLGA2 (golgin A2)
- TAPBP (TAP binding protein)
- INS (insulin)
- BCAP31 (B cell receptor associated protein 31)
- STING1 (stimulator of interferon response cGAMP interactor 1)
- FOLR1 (folate receptor alpha)
- LAMP5 (lysosome associated membrane protein 5)
- RAB2A (RAB2A, member RAS oncogene family)
- MGAT1 (alpha-1,3-mannosyl-glycoprotein 2-beta-N-acetylglucosaminyltransferase)
- CSNK1D (casein kinase 1 delta)
- VPS13B (vacuolar protein sorting 13 homolog B)
- CNIH2 (cornichon family AMPA receptor auxiliary protein 2)
- COG1 (component of oligomeric golgi complex 1)
- OSBPL9 (oxysterol binding protein like 9)
- CALR (calreticulin)
- PLPP3 (phospholipid phosphatase 3)
- CTSC (cathepsin C)
- TAP1 (transporter 1, ATP binding cassette subfamily B member)
- COPZ2 (coat protein complex I subunit zeta 2)
- F8 (coagulation factor VIII)
- GORASP1 (golgi reassembly stacking protein 1)
- CD55 (CD55 molecule (Cromer blood group))
- CNIH1 (cornichon family member 1)
- GOSR2 (golgi SNAP receptor complex member 2)
- TGFA (transforming growth factor alpha)
- VMA21 (vacuolar ATPase assembly factor VMA21)
- SERPINA1 (serpin family A member 1)
- ASPSCR1 (ASPSCR1 tether for SLC2A4, UBX domain containing)
- TRAPPC5 (trafficking protein particle complex subunit 5)
- TM6SF2 (transmembrane 6 superfamily member 2)
- CD59 (CD59 molecule (CD59 blood group))
- STX5 (syntaxin 5)
- UVRAG (UV radiation resistance associated)

GO term: endoplasmic reticulum-Golgi intermediate compartment
A complex system of membrane-bounded compartments located between endoplasmic reticulum (ER) and the Golgi complex, with a distinctive membrane protein composition; involved in ER-to-Golgi and Golgi-to-ER transport.
Identifier: GO:0005793
Synonyms: EGTC; endoplasmic reticulum-Golgi transport container; ER-Golgi intermediate compartment; ER-Golgi transport container; ERGIC; pre-Golgi intermediate compartment
Parent terms: is a intracellular membrane-bounded organelle; part of cytoplasm
Child terms with annotated genes: endoplasmic reticulum-Golgi intermediate compartment membrane (85); TRAPPI protein complex (1)
